Organism: Caenorhabditis elegans
Source: Alliance of Genome Resources disease annotations
Evidence codes: IEA electronic annotation

Associated genes (3):
- acr-8 (AcetylCholine Receptor): implicated via orthology, IEA based on CHRNA2 (Hsa)
- unc-38 (Acetylcholine receptor subunit alpha-type unc-38): implicated via orthology, IEA based on CHRNA2 (Hsa)
- unc-63 (Acetylcholine receptor subunit alpha-type unc-63): implicated via orthology, IEA based on CHRNA2 (Hsa)

Disease: autosomal dominant nocturnal frontal lobe epilepsy 4
An autosomal dominant nocturnal frontal lobe epilepsy that has material basis in heterozygous mutation in the CHRNA2 gene on chromosome 8p21.
Identifier: DOID:0060685
Synonyms: autosomal dominant nocturnal frontal lobe epilepsy type 4; benign familial infantile convulsions 6; benign familial infantile seizures 6; BFIC6; BFIS6; CHRNA2-RELATED DISORDER
Parent terms: is a benign familial infantile epilepsy; is a autosomal dominant nocturnal frontal lobe epilepsy; is a Somnambulism
